# negative regulation of release of cytochrome c from mitochondria (GO:0090201)

Organism: Homo sapiens
Source: miEAA, GO Annotations indirect mature

microRNAs (600):
hsa-let-7a-2-3p hsa-let-7a-5p hsa-let-7b-5p hsa-let-7c-5p hsa-let-7d-5p hsa-let-7e-5p hsa-let-7f-5p hsa-let-7g-3p hsa-let-7g-5p hsa-let-7i-5p hsa-miR-1-3p hsa-miR-100-5p hsa-miR-105-5p hsa-miR-106b-3p hsa-miR-10a-3p hsa-miR-10b-5p hsa-miR-1193 hsa-miR-1207-5p hsa-miR-122-5p hsa-miR-1224-3p hsa-miR-1226-3p hsa-miR-1227-3p hsa-miR-1228-5p hsa-miR-1233-5p hsa-miR-1237-5p
hsa-miR-124-3p hsa-miR-1245b-3p hsa-miR-1249-5p hsa-miR-1251-5p hsa-miR-1252-3p hsa-miR-1257 hsa-miR-125a-3p hsa-miR-125a-5p hsa-miR-125b-5p hsa-miR-126-3p hsa-miR-126-5p hsa-miR-1265 hsa-miR-1270 hsa-miR-1272 hsa-miR-1273h-5p hsa-miR-1275 hsa-miR-1277-5p hsa-miR-128-3p hsa-miR-1286 hsa-miR-1287-3p hsa-miR-1289 hsa-miR-129-5p hsa-miR-1303 hsa-miR-1304-3p hsa-miR-1305
hsa-miR-1307-3p hsa-miR-130b-3p hsa-miR-130b-5p hsa-miR-1321 hsa-miR-133a-3p hsa-miR-133b hsa-miR-138-5p hsa-miR-142-3p hsa-miR-142-5p hsa-miR-143-3p hsa-miR-145-5p hsa-miR-149-3p hsa-miR-155-5p hsa-miR-1587 hsa-miR-15a-5p hsa-miR-15b-5p hsa-miR-16-2-3p hsa-miR-16-5p hsa-miR-17-5p hsa-miR-181a-5p hsa-miR-1827 hsa-miR-184 hsa-miR-185-3p hsa-miR-185-5p hsa-miR-188-5p
hsa-miR-18a-3p hsa-miR-18b-5p hsa-miR-1908-5p hsa-miR-1909-3p hsa-miR-190a-3p hsa-miR-190a-5p hsa-miR-190b-5p hsa-miR-1911-3p hsa-miR-1913 hsa-miR-1914-3p hsa-miR-1915-5p hsa-miR-192-3p hsa-miR-192-5p hsa-miR-193a-3p hsa-miR-193b-3p hsa-miR-193b-5p hsa-miR-195-3p hsa-miR-195-5p hsa-miR-196b-5p hsa-miR-197-5p hsa-miR-1972 hsa-miR-1976 hsa-miR-198 hsa-miR-199a-3p hsa-miR-199b-3p
hsa-miR-19a-3p hsa-miR-19b-3p hsa-miR-200a-3p hsa-miR-202-3p hsa-miR-203b-3p hsa-miR-206 hsa-miR-20b-3p hsa-miR-21-5p hsa-miR-211-3p hsa-miR-212-5p hsa-miR-214-3p hsa-miR-214-5p hsa-miR-215-5p hsa-miR-216a-3p hsa-miR-217-5p hsa-miR-218-5p hsa-miR-22-3p hsa-miR-221-5p hsa-miR-222-5p hsa-miR-223-5p hsa-miR-23b-3p hsa-miR-24-3p hsa-miR-2467-3p hsa-miR-25-3p hsa-miR-25-5p
hsa-miR-2681-5p hsa-miR-26a-5p hsa-miR-26b-5p hsa-miR-27a-3p hsa-miR-27a-5p hsa-miR-27b-3p hsa-miR-28-5p hsa-miR-2861 hsa-miR-297 hsa-miR-298 hsa-miR-299-3p hsa-miR-29a-3p hsa-miR-302a-3p hsa-miR-302a-5p hsa-miR-302b-3p hsa-miR-302c-3p hsa-miR-302d-3p hsa-miR-3065-5p hsa-miR-30a-3p hsa-miR-30a-5p hsa-miR-30b-3p hsa-miR-30c-1-3p hsa-miR-30c-2-3p hsa-miR-30d-3p hsa-miR-30e-3p
hsa-miR-31-5p hsa-miR-3116 hsa-miR-3120-3p hsa-miR-3122 hsa-miR-3129-5p hsa-miR-3132 hsa-miR-3145-5p hsa-miR-3147 hsa-miR-3150b-3p hsa-miR-3152-3p hsa-miR-3154 hsa-miR-3156-5p hsa-miR-3159 hsa-miR-3163 hsa-miR-3165 hsa-miR-3175 hsa-miR-3179 hsa-miR-3184-5p hsa-miR-3187-3p hsa-miR-3189-5p hsa-miR-3191-5p hsa-miR-3197 hsa-miR-32-3p hsa-miR-32-5p hsa-miR-320a-3p
hsa-miR-324-3p hsa-miR-326 hsa-miR-330-5p hsa-miR-331-3p hsa-miR-335-5p hsa-miR-338-5p hsa-miR-340-5p hsa-miR-342-5p hsa-miR-34a-5p hsa-miR-3605-5p hsa-miR-3606-5p hsa-miR-361-3p hsa-miR-3612 hsa-miR-3619-3p hsa-miR-3620-5p hsa-miR-3622a-3p hsa-miR-3622b-3p hsa-miR-363-3p hsa-miR-363-5p hsa-miR-3652 hsa-miR-3659 hsa-miR-365a-3p hsa-miR-365b-3p hsa-miR-3662 hsa-miR-3663-5p
hsa-miR-3665 hsa-miR-367-3p hsa-miR-3671 hsa-miR-3678-3p hsa-miR-3679-3p hsa-miR-3681-3p hsa-miR-3688-5p hsa-miR-3689a-3p hsa-miR-3689b-3p hsa-miR-3689c hsa-miR-3689d hsa-miR-369-3p hsa-miR-3690 hsa-miR-370-5p hsa-miR-371a-5p hsa-miR-371b-5p hsa-miR-372-5p hsa-miR-373-5p hsa-miR-374a-5p hsa-miR-374b-5p hsa-miR-375-3p hsa-miR-377-5p hsa-miR-378a-3p hsa-miR-378a-5p hsa-miR-378b
hsa-miR-378c hsa-miR-378d hsa-miR-378e hsa-miR-378f hsa-miR-378h hsa-miR-378i hsa-miR-378j hsa-miR-382-3p hsa-miR-3913-5p hsa-miR-3919 hsa-miR-3929 hsa-miR-3934-5p hsa-miR-3940-3p hsa-miR-3940-5p hsa-miR-409-3p hsa-miR-410-3p hsa-miR-411-5p hsa-miR-412-3p hsa-miR-421 hsa-miR-422a hsa-miR-423-5p hsa-miR-424-5p hsa-miR-425-5p hsa-miR-4254 hsa-miR-4257
hsa-miR-4259 hsa-miR-4273 hsa-miR-4284 hsa-miR-4292 hsa-miR-4300 hsa-miR-4308 hsa-miR-4310 hsa-miR-4313 hsa-miR-4418 hsa-miR-4425 hsa-miR-4430 hsa-miR-4435 hsa-miR-4436b-3p hsa-miR-4437 hsa-miR-4438 hsa-miR-4443 hsa-miR-4446-3p hsa-miR-4450 hsa-miR-4451 hsa-miR-4458 hsa-miR-4467 hsa-miR-4468 hsa-miR-4474-5p hsa-miR-4476 hsa-miR-4477a
hsa-miR-4478 hsa-miR-448 hsa-miR-4486 hsa-miR-4488 hsa-miR-4492 hsa-miR-4498 hsa-miR-449b-3p hsa-miR-4500 hsa-miR-4505 hsa-miR-4506 hsa-miR-4507 hsa-miR-450a-1-3p hsa-miR-4510 hsa-miR-451a hsa-miR-4536-5p hsa-miR-4537 hsa-miR-455-3p hsa-miR-4632-5p hsa-miR-4635 hsa-miR-4638-3p hsa-miR-4638-5p hsa-miR-4649-3p hsa-miR-4650-5p hsa-miR-4651 hsa-miR-4661-3p
hsa-miR-4662a-3p hsa-miR-4664-5p hsa-miR-4665-5p hsa-miR-4670-3p hsa-miR-4674 hsa-miR-4676-5p hsa-miR-4678 hsa-miR-4680-5p hsa-miR-4685-5p hsa-miR-4686 hsa-miR-4689 hsa-miR-4691-3p hsa-miR-4695-3p hsa-miR-4697-5p hsa-miR-4701-5p hsa-miR-4706 hsa-miR-4709-3p hsa-miR-4710 hsa-miR-4711-3p hsa-miR-4711-5p hsa-miR-4722-3p hsa-miR-4722-5p hsa-miR-4726-3p hsa-miR-4728-5p hsa-miR-4731-5p
hsa-miR-4733-3p hsa-miR-4733-5p hsa-miR-4736 hsa-miR-4738-3p hsa-miR-4739 hsa-miR-4740-3p hsa-miR-4742-3p hsa-miR-4749-3p hsa-miR-4749-5p hsa-miR-4753-3p hsa-miR-4755-3p hsa-miR-4756-5p hsa-miR-4757-3p hsa-miR-4757-5p hsa-miR-4758-3p hsa-miR-4763-3p hsa-miR-4764-5p hsa-miR-4772-3p hsa-miR-4776-5p hsa-miR-4779 hsa-miR-4781-5p hsa-miR-4784 hsa-miR-4790-3p hsa-miR-4795-3p hsa-miR-4804-5p
hsa-miR-483-3p hsa-miR-483-5p hsa-miR-484 hsa-miR-485-5p hsa-miR-491-5p hsa-miR-494-3p hsa-miR-495-3p hsa-miR-496 hsa-miR-497-5p hsa-miR-5001-5p hsa-miR-5002-5p hsa-miR-5007-5p hsa-miR-500b-3p hsa-miR-5011-5p hsa-miR-502-5p hsa-miR-505-3p hsa-miR-505-5p hsa-miR-506-3p hsa-miR-509-3-5p hsa-miR-509-5p hsa-miR-513a-5p hsa-miR-518c-5p hsa-miR-5194 hsa-miR-5197-3p hsa-miR-519d-5p
hsa-miR-520a-5p hsa-miR-522-3p hsa-miR-525-5p hsa-miR-539-5p hsa-miR-542-3p hsa-miR-545-5p hsa-miR-548a-5p hsa-miR-548ab hsa-miR-548ad-5p hsa-miR-548ae-5p hsa-miR-548ak hsa-miR-548am-5p hsa-miR-548ap-5p hsa-miR-548aq-5p hsa-miR-548ar-5p hsa-miR-548as-5p hsa-miR-548au-5p hsa-miR-548av-5p hsa-miR-548ay-5p hsa-miR-548az-5p hsa-miR-548b-5p hsa-miR-548bb-5p hsa-miR-548c-3p hsa-miR-548c-5p hsa-miR-548d-5p
hsa-miR-548h-5p hsa-miR-548i hsa-miR-548j-5p hsa-miR-548k hsa-miR-548l hsa-miR-548n hsa-miR-548o-5p hsa-miR-548s hsa-miR-548t-5p hsa-miR-548w hsa-miR-548y hsa-miR-5586-3p hsa-miR-559 hsa-miR-5590-3p hsa-miR-5591-5p hsa-miR-567 hsa-miR-5684 hsa-miR-5692b hsa-miR-5692c hsa-miR-5699-5p hsa-miR-5700 hsa-miR-571 hsa-miR-574-5p hsa-miR-575 hsa-miR-576-5p
hsa-miR-5787 hsa-miR-580-5p hsa-miR-587 hsa-miR-588 hsa-miR-589-5p hsa-miR-595 hsa-miR-603 hsa-miR-605-5p hsa-miR-6073 hsa-miR-608 hsa-miR-6081 hsa-miR-6082 hsa-miR-6086 hsa-miR-6090 hsa-miR-6127 hsa-miR-6129 hsa-miR-6130 hsa-miR-6131 hsa-miR-6133 hsa-miR-6134 hsa-miR-615-3p hsa-miR-616-5p hsa-miR-619-5p hsa-miR-620 hsa-miR-624-3p
hsa-miR-625-3p hsa-miR-625-5p hsa-miR-634 hsa-miR-636 hsa-miR-637 hsa-miR-640 hsa-miR-648 hsa-miR-6499-3p hsa-miR-650 hsa-miR-6503-3p hsa-miR-6506-5p hsa-miR-6513-5p hsa-miR-6514-3p hsa-miR-6516-5p hsa-miR-654-3p hsa-miR-658 hsa-miR-663a hsa-miR-665 hsa-miR-6721-5p hsa-miR-6722-3p hsa-miR-6726-5p hsa-miR-6727-3p hsa-miR-6731-5p hsa-miR-6732-5p hsa-miR-6734-5p
hsa-miR-6735-5p hsa-miR-6737-5p hsa-miR-6738-5p hsa-miR-6739-3p hsa-miR-6741-3p hsa-miR-6742-5p hsa-miR-6744-3p hsa-miR-6745 hsa-miR-6747-3p hsa-miR-6747-5p hsa-miR-6751-5p hsa-miR-6752-5p hsa-miR-6753-5p hsa-miR-6754-3p hsa-miR-6755-5p hsa-miR-6756-5p hsa-miR-6757-3p hsa-miR-6758-5p hsa-miR-6764-3p hsa-miR-6765-3p hsa-miR-6765-5p hsa-miR-6766-5p hsa-miR-6770-3p hsa-miR-6770-5p hsa-miR-6771-3p
hsa-miR-6777-5p hsa-miR-6778-3p hsa-miR-6778-5p hsa-miR-6779-5p hsa-miR-6780a-5p hsa-miR-6785-5p hsa-miR-6787-3p hsa-miR-6787-5p hsa-miR-6788-5p hsa-miR-6790-3p hsa-miR-6791-5p hsa-miR-6797-5p hsa-miR-6799-5p hsa-miR-6803-5p hsa-miR-6807-3p hsa-miR-6808-5p hsa-miR-6811-3p hsa-miR-6812-5p hsa-miR-6813-3p hsa-miR-6817-3p hsa-miR-6819-5p hsa-miR-6821-3p hsa-miR-6824-3p hsa-miR-6825-5p hsa-miR-6827-5p
hsa-miR-6837-5p hsa-miR-6838-3p hsa-miR-6838-5p hsa-miR-6839-5p hsa-miR-6840-3p hsa-miR-6841-3p hsa-miR-6842-3p hsa-miR-6842-5p hsa-miR-6846-5p hsa-miR-6847-3p hsa-miR-6848-5p hsa-miR-6851-5p hsa-miR-6856-5p hsa-miR-6858-3p hsa-miR-6858-5p hsa-miR-6866-3p hsa-miR-6866-5p hsa-miR-6867-5p hsa-miR-6873-3p hsa-miR-6873-5p hsa-miR-6876-5p hsa-miR-6878-3p hsa-miR-6878-5p hsa-miR-6879-5p hsa-miR-6880-5p
hsa-miR-6883-5p hsa-miR-6884-5p hsa-miR-6889-3p hsa-miR-6889-5p hsa-miR-6890-3p hsa-miR-6893-5p hsa-miR-6894-5p hsa-miR-7-5p hsa-miR-708-5p hsa-miR-7106-5p hsa-miR-7109-5p hsa-miR-7110-3p hsa-miR-7110-5p hsa-miR-7152-3p hsa-miR-7153-3p hsa-miR-7156-5p hsa-miR-7157-5p hsa-miR-7158-3p hsa-miR-7158-5p hsa-miR-7159-5p hsa-miR-7160-5p hsa-miR-762 hsa-miR-764 hsa-miR-766-5p hsa-miR-7843-5p
hsa-miR-7847-3p hsa-miR-7854-3p hsa-miR-7855-5p hsa-miR-7977 hsa-miR-8054 hsa-miR-8056 hsa-miR-8060 hsa-miR-8066 hsa-miR-8071 hsa-miR-8073 hsa-miR-8085 hsa-miR-873-5p hsa-miR-877-3p hsa-miR-887-5p hsa-miR-890 hsa-miR-920 hsa-miR-922 hsa-miR-92a-1-5p hsa-miR-92a-3p hsa-miR-92b-3p hsa-miR-935 hsa-miR-936 hsa-miR-940 hsa-miR-98-5p hsa-miR-99a-5p
